associative learning
Gallus gallus, Gene Ontology annotations

Learning by associating a stimulus (the cause) with a particular outcome (the effect).

Identifier: GO:0008306
Synonyms: classical conditioning; conditional learning; conditional response; Pavlovian conditioning
Parent terms: is a learning
Child terms with annotated genes: olfactory learning (2); visual learning (8); conditioned place preference (1)
Aspect: biological process
Evidence codes: IBA biological aspect of ancestor; IEA electronic annotation

Genes annotated directly (2):
- SHANK2 (SH3 and multiple ankyrin repeat domains 2): involved in, IBA
- SHANK3 (SH3 and multiple ankyrin repeat domains 3): involved in, IBA

Genes annotated directly: involved in, IEA (5):
DRD2, LGMN, MAP1A, RAPGEF3, RELN

Further genes annotated to more specific terms (11):
- CHRD (chordin)
- FOXB1 (forkhead box B1)
- DEAF1 (DEAF1 transcription factor)
- SLC1A1 (solute carrier family 1 member 1)
- PLN (phospholamban)
- ADCY3 (adenylate cyclase 3)
- GUCY2D (guanylate cyclase 2D, retinal)
- NETO1 (neuropilin and tolloid like 1)
- CHRNB2 (cholinergic receptor nicotinic beta 2 subunit)
- NOG (noggin)
- SYNPO (synaptopodin)
